# PD227090

Organism: Homo sapiens
Source: Probes & Drugs

Targets (13):
- STAT3 (signal transducer and activator of transcription 3): cellular pActivity 5.3
- SMN1 (survival of motor neuron 1, telomeric): biochemical pActivity 5.0
- KMT2A (lysine methyltransferase 2A): biochemical pActivity 4.85
- AMPC: biochemical pActivity 5.4
- STAT1 (signal transducer and activator of transcription 1): cellular pActivity 5.1
- NPC1 (NPC intracellular cholesterol transporter 1): biochemical pActivity 5.45
- FTL (ferritin light chain): biochemical pActivity 4.65
- PHKA2 (phosphorylase kinase regulatory subunit alpha 2): biochemical pActivity 4.45
- PKM (pyruvate kinase M1/2): biochemical pActivity 4.6
- ALDH1A1 (aldehyde dehydrogenase 1 family member A1): biochemical pActivity 4.4
- MAPT (microtubule associated protein tau): biochemical pActivity 5.35
- RAB9A (RAB9A, member RAS oncogene family): biochemical pActivity 6.1
- RORC (RAR related orphan receptor C): biochemical pActivity 4.9
